apoptotic process (GO:0006915)
Caenorhabditis elegans, WormEnrichr library Coexpression Predicted GO Biological Process 2018

Set type: genes predicted for the term from their co-expression with genes already linked to it

Genes (62):
him-1, pig-1, swsn-1, smgl-2, cyk-4, hcp-1, phf-10, snrp-200, rrf-3, taf-2, top-2, icp-1, ani-1, fsn-1, mcd-1, cdc-25.2, rsa-2, scc-3, tam-1, ntl-9, asd-1, spr-5, dscc-1, hrpa-1, capg-1,
F26F2.7, mafr-1, scc-1, klp-19, pbrm-1, trr-1, panl-3, lem-4, gfl-1, sur-2, smc-4, apc-1, zen-4, let-711, spd-1, sys-1, T07F8.4, pola-1, bmk-1, set-16, chk-1, npp-10, lin-54, isw-1, cnt-2,
lsy-12, hmp-2, dog-1, cdt-1, hcp-6, zyg-9, ulp-2, dna-2, ced-9, C33A11.2, apc-17, spdl-1
